# positive regulation of viral entry into host cell

Organism: Homo sapiens
Source: Gene Ontology annotations
Aspect: biological process
Evidence codes: IDA direct assay; IMP mutant phenotype

Any process that activates or increases the frequency, rate or extent of the introduction of viral entry into the host cell.

Genes annotated directly (9):
- BSG (basigin (Ok blood group)): involved in, IMP PMID:11353871; IMP PMID:15688292; IDA PMID:29739904
- LGALS1 (galectin 1): involved in, IDA PMID:21670307
- P4HB (prolyl 4-hydroxylase subunit beta): involved in, IMP PMID:21670307
- SMPD1 (sphingomyelin phosphodiesterase 1): involved in, IDA in interaction with taxon 2697049 PMID:33163980
- LGALS9 (galectin 9): involved in, IDA PMID:21670307
- HMGB1 (high mobility group box 1): involved in, IMP in interaction with taxon 2697049 PMID:33147444
- TMPRSS4 (transmembrane serine protease 4): involved in, IDA in interaction with taxon 2697049 PMID:32404436
- FURIN (furin, paired basic amino acid cleaving enzyme): involved in, IDA in interaction with taxon 2697049 PMID:32362314
- TMPRSS2 (transmembrane serine protease 2): involved in, IDA PMID:21068237; IDA PMID:24227843; IDA in interaction with taxon 2697049 PMID:32404436

Identifier: GO:0046598
Synonyms: positive regulation of viral penetration into host cell
Parent terms: is a regulation of viral entry into host cell; is a positive regulation by symbiont of entry into host; is a positive regulation of viral life cycle
Regulates: positively regulates symbiont entry into host cell
